Organism: Homo sapiens
Source: miEAA, GO Annotations indirect mature

microRNAs (19):
hsa-miR-10a-5p, hsa-miR-1260b, hsa-miR-192-3p, hsa-miR-26b-5p, hsa-miR-30a-3p, hsa-miR-30d-3p, hsa-miR-30e-3p, hsa-miR-32-5p, hsa-miR-4703-3p, hsa-miR-4733-5p, hsa-miR-4762-5p, hsa-miR-4776-3p, hsa-miR-511-3p, hsa-miR-622, hsa-miR-662, hsa-miR-769-5p, hsa-miR-877-3p, hsa-miR-92a-3p, hsa-miR-92b-3p

microRNA set: acetyl-CoA C-myristoyltransferase activity (GO:0050633)
